# TCP-1-like chaperonin intermediate domain

Organism: Homo sapiens
Source: Harmonizome dataset InterPro Predicted Protein Domain Annotations
Set type: protein domain
Association: protein-protein domain associations by sequence similarity to domain signatures
Measurement: association by computational motif search

Genes (11):
- CCT2 (chaperonin containing TCP1 subunit 2)
- CCT3 (chaperonin containing TCP1 subunit 3)
- CCT4 (chaperonin containing TCP1 subunit 4)
- CCT5 (chaperonin containing TCP1 subunit 5)
- CCT6A (chaperonin containing TCP1 subunit 6A)
- CCT6B (chaperonin containing TCP1 subunit 6B)
- CCT7 (chaperonin containing TCP1 subunit 7)
- CCT8 (chaperonin containing TCP1 subunit 8)
- CCT8L2 (chaperonin containing TCP1 subunit 8 like 2)
- PIKFYVE (phosphoinositide kinase, FYVE-type zinc finger containing)
- TCP1 (t-complex 1)

Link: https://www.ebi.ac.uk/interpro/entry/IPR027410
